Organism: Canis lupus familiaris
Source: Gene Ontology annotations
Aspect: molecular function
Evidence codes: IBA biological aspect of ancestor; IEA electronic annotation

Genes annotated directly (3):
- DUSP10: enables, IEA
- DUSP29: enables, IEA
- DUSP4: enables, IEA

Genes annotated directly: enables, IBA; IEA (4):
STYXL2, DUSP26, DUSP13B, DUSP3

Further genes annotated to more specific terms (10):
- DUSP1
- DUSP14
- DUSP16
- DUSP18
- DUSP2
- DUSP21
- DUSP5
- DUSP6
- DUSP8
- DUSP9

GO term: MAP kinase phosphatase activity
Catalysis of the reaction: a phosphorylated MAP kinase + H2O = a MAP kinase + phosphate.
Identifier: GO:0033549
Synonyms: MAPK phosphatase activity
Parent terms: is a phosphoprotein phosphatase activity
Child terms with annotated genes: MAP kinase tyrosine/serine/threonine phosphatase activity (12); MAP kinase tyrosine phosphatase activity (5)
